iModulon: 41 iModulon
Species: Methylotuvimicrobium buryatense 5GB1
Database: iModulonDB, dataset modulome
Category: Uncharacterized
Method: independent component analysis of an RNA expression compendium
Expression variance explained: 6.29%

Member genes:
- gyrB (EQU24_RS00020): DNA topoisomerase (ATP-hydrolyzing) subunit B [Replication, recombination and repair]
- EQU24_RS00045: efflux RND transporter periplasmic adaptor subunit [Cell wall/membrane/envelope biogenesis]
- EQU24_RS00175: hypothetical protein [Replication, recombination and repair]
- EQU24_RS00205: IS66 family transposase [Replication, recombination and repair]
- EQU24_RS00240: hypothetical protein
- EQU24_RS00330: flippase [Function unknown]
- EQU24_RS00345: hypothetical protein [Function unknown]
- typA (EQU24_RS00420): translational GTPase TypA [Signal transduction mechanisms]
- EQU24_RS00530: methionine adenosyltransferase [Coenzyme transport and metabolism]
- EQU24_RS00535: adenosylhomocysteinase [Coenzyme transport and metabolism]
- metF (EQU24_RS00540): methylenetetrahydrofolate reductase [NAD(P)H] [Amino acid transport and metabolism]
- guaA (EQU24_RS00575): glutamine-hydrolyzing GMP synthase [Nucleotide transport and metabolism]
- EQU24_RS00680: selenium-binding protein [Function unknown]
- EQU24_RS00685: DUF4242 domain-containing protein [Function unknown]
- EQU24_RS00940: hypothetical protein
- EQU24_RS01245: helix-turn-helix domain-containing protein [Function unknown]
- EQU24_RS01545: TVP38/TMEM64 family protein [Function unknown]
- EQU24_RS01555: hypothetical protein
- EQU24_RS01560: DUF47 family protein [Inorganic ion transport and metabolism]
- EQU24_RS01810: bacterioferritin [Inorganic ion transport and metabolism]
- EQU24_RS01895: sigma-70 family RNA polymerase sigma factor [Transcription]
- EQU24_RS02090: transposase [Replication, recombination and repair]
- atpE (EQU24_RS02235): F0F1 ATP synthase subunit C [Energy production and conversion]
- EQU24_RS02240: F0F1 ATP synthase subunit B [Energy production and conversion]
- EQU24_RS02245: F0F1 ATP synthase subunit delta [Energy production and conversion]
- EQU24_RS02250: F0F1 ATP synthase subunit alpha [Energy production and conversion]
- atpG (EQU24_RS02255): F0F1 ATP synthase subunit gamma [Energy production and conversion]
- atpD (EQU24_RS02260): F0F1 ATP synthase subunit beta [Energy production and conversion]
- EQU24_RS02350: DEAD/DEAH box helicase [Translation, ribosomal structure and biogenesis]
- EQU24_RS02635: GDP-L-fucose synthase [Carbohydrate transport and metabolism]
- EQU24_RS02645: glycogen/starch/alpha-glucan phosphorylase [Nucleotide transport and metabolism]
- EQU24_RS03040: hypothetical protein
- EQU24_RS03130: ATP phosphoribosyltransferase [Nucleotide transport and metabolism]
- EQU24_RS03455: hypothetical protein
- ectB (EQU24_RS03615): diaminobutyrate--2-oxoglutarate transaminase [Amino acid transport and metabolism]
- gatC (EQU24_RS03710): Asp-tRNA(Asn)/Glu-tRNA(Gln) amidotransferase subunit GatC [Translation, ribosomal structure and biogenesis]
- gatA (EQU24_RS03715): Asp-tRNA(Asn)/Glu-tRNA(Gln) amidotransferase subunit GatA [Translation, ribosomal structure and biogenesis]
- EQU24_RS03720: Uma2 family endonuclease [Function unknown]
- gatB (EQU24_RS03725): Asp-tRNA(Asn)/Glu-tRNA(Gln) amidotransferase subunit GatB [Translation, ribosomal structure and biogenesis]
- EQU24_RS03780: 50S ribosomal protein L25/general stress protein Ctc [Translation, ribosomal structure and biogenesis]
- EQU24_RS03795
- tuf (EQU24_RS03800): elongation factor Tu [Translation, ribosomal structure and biogenesis]
- EQU24_RS03805
- secE (EQU24_RS03810): preprotein translocase subunit SecE [Intracellular trafficking, secretion, and vesicular transport]
- nusG (EQU24_RS03815): transcription termination/antitermination protein NusG [Transcription]
- rplK (EQU24_RS03820): 50S ribosomal protein L11 [Translation, ribosomal structure and biogenesis]
- rplA (EQU24_RS03825): 50S ribosomal protein L1 [Translation, ribosomal structure and biogenesis]
- EQU24_RS03830: 50S ribosomal protein L10 [Translation, ribosomal structure and biogenesis]
- rplL (EQU24_RS03835): 50S ribosomal protein L7/L12 [Translation, ribosomal structure and biogenesis]
- rpoB (EQU24_RS03840): DNA-directed RNA polymerase subunit beta [Transcription]
- rpoC (EQU24_RS03845): DNA-directed RNA polymerase subunit beta' [Transcription]
- rpsL (EQU24_RS03850): 30S ribosomal protein S12 [Translation, ribosomal structure and biogenesis]
- rpsG (EQU24_RS03855): 30S ribosomal protein S7 [Translation, ribosomal structure and biogenesis]
- fusA (EQU24_RS03860): elongation factor G [Translation, ribosomal structure and biogenesis]
- tuf (EQU24_RS03865): elongation factor Tu [Translation, ribosomal structure and biogenesis]
- rpsJ (EQU24_RS03870): 30S ribosomal protein S10 [Translation, ribosomal structure and biogenesis]
- rplC (EQU24_RS03875): 50S ribosomal protein L3 [Translation, ribosomal structure and biogenesis]
- rplD (EQU24_RS03880): 50S ribosomal protein L4 [Translation, ribosomal structure and biogenesis]
- EQU24_RS03885: 50S ribosomal protein L23 [Translation, ribosomal structure and biogenesis]
- rplB (EQU24_RS03890): 50S ribosomal protein L2 [Translation, ribosomal structure and biogenesis]
- rpsS (EQU24_RS03895): 30S ribosomal protein S19 [Translation, ribosomal structure and biogenesis]
- EQU24_RS03900: 50S ribosomal protein L22 [Translation, ribosomal structure and biogenesis]
- rpsC (EQU24_RS03905): 30S ribosomal protein S3 [Translation, ribosomal structure and biogenesis]
- rplP (EQU24_RS03910): 50S ribosomal protein L16 [Translation, ribosomal structure and biogenesis]
- rpmC (EQU24_RS03915): 50S ribosomal protein L29 [Translation, ribosomal structure and biogenesis]
- rpsQ (EQU24_RS03920): 30S ribosomal protein S17 [Translation, ribosomal structure and biogenesis]
- rplN (EQU24_RS03925): 50S ribosomal protein L14 [Translation, ribosomal structure and biogenesis]
- rplX (EQU24_RS03930): 50S ribosomal protein L24 [Translation, ribosomal structure and biogenesis]
- rplE (EQU24_RS03935): 50S ribosomal protein L5 [Translation, ribosomal structure and biogenesis]
- rpsN (EQU24_RS03940): 30S ribosomal protein S14 [Translation, ribosomal structure and biogenesis]
- rpsH (EQU24_RS03945): 30S ribosomal protein S8 [Translation, ribosomal structure and biogenesis]
- rplF (EQU24_RS03950): 50S ribosomal protein L6 [Translation, ribosomal structure and biogenesis]
- EQU24_RS03955: 50S ribosomal protein L18 [Translation, ribosomal structure and biogenesis]
- EQU24_RS03960: 30S ribosomal protein S5 [Translation, ribosomal structure and biogenesis]
- rpmD (EQU24_RS03965): 50S ribosomal protein L30 [Translation, ribosomal structure and biogenesis]
- rplO (EQU24_RS03970): 50S ribosomal protein L15 [Translation, ribosomal structure and biogenesis]
- secY (EQU24_RS03975): preprotein translocase subunit SecY [Intracellular trafficking, secretion, and vesicular transport]
- rpmJ (EQU24_RS03980): 50S ribosomal protein L36 [Translation, ribosomal structure and biogenesis]
- rpsM (EQU24_RS03985): 30S ribosomal protein S13 [Translation, ribosomal structure and biogenesis]
- rpsK (EQU24_RS03990): 30S ribosomal protein S11 [Translation, ribosomal structure and biogenesis]
- rpsD (EQU24_RS03995): 30S ribosomal protein S4 [Translation, ribosomal structure and biogenesis]
- rpoA (EQU24_RS04000): DNA-directed RNA polymerase subunit alpha [Transcription]
- EQU24_RS04005: 50S ribosomal protein L17 [Translation, ribosomal structure and biogenesis]
- ilvN (EQU24_RS04065): acetolactate synthase small subunit [Amino acid transport and metabolism]
- ilvC (EQU24_RS04070): ketol-acid reductoisomerase [Coenzyme transport and metabolism]
- EQU24_RS04225: hypothetical protein
- EQU24_RS04275: pilin [Cell motility]
- EQU24_RS04395: DUF2442 domain-containing protein [Function unknown]
- EQU24_RS04555: formate--tetrahydrofolate ligase [Nucleotide transport and metabolism]
- EQU24_RS04625: aminotransferase class V-fold PLP-dependent enzyme [Amino acid transport and metabolism]
- EQU24_RS04635: malate--CoA ligase subunit beta [Nucleotide transport and metabolism]
- sucD (EQU24_RS04640): succinate--CoA ligase subunit alpha [Nucleotide transport and metabolism]
- EQU24_RS04645: hypothetical protein [Function unknown]
- nusA (EQU24_RS05230): transcription termination/antitermination protein NusA [Transcription]
- infB (EQU24_RS05235): translation initiation factor IF-2 [Translation, ribosomal structure and biogenesis]
- rbfA (EQU24_RS05240): 30S ribosome-binding factor RbfA [Translation, ribosomal structure and biogenesis]
- pnp (EQU24_RS05255): polyribonucleotide nucleotidyltransferase [Translation, ribosomal structure and biogenesis]
- EQU24_RS05330: Txe/YoeB family addiction module toxin [Function unknown]
- EQU24_RS05405: ShlB/FhaC/HecB family hemolysin secretion/activation protein [Intracellular trafficking, secretion, and vesicular transport]
- EQU24_RS05545: elongation factor Ts [Translation, ribosomal structure and biogenesis]
- EQU24_RS05550: UMP kinase [Nucleotide transport and metabolism]
- EQU24_RS05555: ribosome recycling factor [Translation, ribosomal structure and biogenesis]
- EQU24_RS05870: hypothetical protein [Energy production and conversion]
- EQU24_RS07170: P-II family nitrogen regulator [Transcription]
- EQU24_RS07175: ammonium transporter [Inorganic ion transport and metabolism]
- glnK (EQU24_RS07180): P-II family nitrogen regulator [Transcription]
- EQU24_RS07235: PAS domain S-box protein [Signal transduction mechanisms]
- EQU24_RS07240: DUF2934 domain-containing protein [Lipid transport and metabolism]
- rpmI (EQU24_RS07390): 50S ribosomal protein L35 [Translation, ribosomal structure and biogenesis]
- pheS (EQU24_RS07400): phenylalanine--tRNA ligase subunit alpha [Translation, ribosomal structure and biogenesis]
- pheT (EQU24_RS07405): phenylalanine--tRNA ligase subunit beta [Translation, ribosomal structure and biogenesis]
- EQU24_RS07525: hypothetical protein
- EQU24_RS07610: HigA family addiction module antidote protein [Transcription]
- EQU24_RS07925: hypothetical protein
- EQU24_RS07975: TonB-dependent receptor [Inorganic ion transport and metabolism]
- EQU24_RS08030: IS4 family transposase [Replication, recombination and repair]
- EQU24_RS08090: hypothetical protein
- EQU24_RS08150: hypothetical protein
- EQU24_RS08215: addiction module protein [Function unknown]
- ctaD (EQU24_RS08260): cytochrome c oxidase subunit I [Energy production and conversion]
- EQU24_RS08435: chemotaxis protein CheB [Cell motility]
- EQU24_RS08555: hypothetical protein
- EQU24_RS08705: hypothetical protein [Translation, ribosomal structure and biogenesis]
- nirD (EQU24_RS08990): nitrite reductase small subunit NirD [Inorganic ion transport and metabolism]
- EQU24_RS09315: hypothetical protein
- EQU24_RS09400: LysR family transcriptional regulator [Inorganic ion transport and metabolism]
- EQU24_RS09720: TolC family protein [Cell wall/membrane/envelope biogenesis]
- EQU24_RS09765: NADH:ubiquinone reductase (Na(+)-transporting) subunit B [Energy production and conversion]
- EQU24_RS09770: Na(+)-translocating NADH-quinone reductase subunit C [Energy production and conversion]
- EQU24_RS09835
- EQU24_RS09840: 2,3-bisphosphoglycerate-independent phosphoglycerate mutase [Carbohydrate transport and metabolism]
- rpsF (EQU24_RS09990): 30S ribosomal protein S6 [Translation, ribosomal structure and biogenesis]
- rpsR (EQU24_RS09995): 30S ribosomal protein S18 [Translation, ribosomal structure and biogenesis]
- EQU24_RS10000: DUF2232 domain-containing protein [Function unknown]
- rplI (EQU24_RS10005): 50S ribosomal protein L9 [Translation, ribosomal structure and biogenesis]
- EQU24_RS10230: SUF system Fe-S cluster assembly regulator [Transcription]
- lysS (EQU24_RS10280): lysine--tRNA ligase [Translation, ribosomal structure and biogenesis]
- fabG (EQU24_RS10375): 3-oxoacyl-ACP reductase FabG [Lipid transport and metabolism]
- fabD (EQU24_RS10380): ACP S-malonyltransferase [Lipid transport and metabolism]
- plsX (EQU24_RS10390): phosphate acyltransferase PlsX [Lipid transport and metabolism]
- EQU24_RS10585: response regulator [Signal transduction mechanisms]
- EQU24_RS10595: SpoIIE family protein phosphatase [Transcription]
- EQU24_RS10610: STAS domain-containing protein [Signal transduction mechanisms]
- EQU24_RS10640: response regulator [Transcription]
- EQU24_RS10675: transposase [Replication, recombination and repair]
- EQU24_RS10700: hypothetical protein
- EQU24_RS10725: NAD(P)/FAD-dependent oxidoreductase [Function unknown]
- EQU24_RS10730: hypothetical protein [Function unknown]
- EQU24_RS10735: DUF4242 domain-containing protein [Function unknown]
- EQU24_RS10740: sulfurtransferase [Inorganic ion transport and metabolism]
- EQU24_RS10770: IS5 family transposase [Replication, recombination and repair]
- EQU24_RS10850: type II toxin-antitoxin system VapC family toxin [Function unknown]
- EQU24_RS10855: type II toxin-antitoxin system VapB family antitoxin [Transcription]
- EQU24_RS10900: hypothetical protein [Function unknown]
- EQU24_RS10970: phage tail protein [Function unknown]
- EQU24_RS10980: hypothetical protein
- EQU24_RS10995: HYR domain-containing protein [Secondary metabolites biosynthesis, transport, and catabolism]
- EQU24_RS11895: RNA polymerase sigma factor [Transcription]
- EQU24_RS11915: IS66 family transposase [Replication, recombination and repair]
- leuB (EQU24_RS12080): 3-isopropylmalate dehydrogenase [Coenzyme transport and metabolism]
- EQU24_RS12085: hypothetical protein
- cas2 (EQU24_RS12140): CRISPR-associated endonuclease Cas2 [Replication, recombination and repair]
- EQU24_RS12345: ABC transporter permease subunit [Function unknown]
- EQU24_RS12570: L,D-transpeptidase [Function unknown]
- EQU24_RS12575: plasmid pRiA4b ORF-3 family protein [Transcription]
- EQU24_RS12640: NAD(P)/FAD-dependent oxidoreductase [Energy production and conversion]
- purD (EQU24_RS12750): phosphoribosylamine--glycine ligase [Nucleotide transport and metabolism]
- EQU24_RS12805: IS4 family transposase [Replication, recombination and repair]
- EQU24_RS12835: prepilin-type N-terminal cleavage/methylation domain-containing protein [Cell motility]
- EQU24_RS12845: hypothetical protein
- EQU24_RS12900: lipoprotein
- EQU24_RS13055: hypothetical protein
- EQU24_RS13090: type II toxin-antitoxin system PemK/MazF family toxin [Signal transduction mechanisms]
- EQU24_RS13205: tryptophan synthase subunit alpha [Amino acid transport and metabolism]
- ispF (EQU24_RS13300): 2-C-methyl-D-erythritol 2,4-cyclodiphosphate synthase [Lipid transport and metabolism]
- ispD (EQU24_RS13305): 2-C-methyl-D-erythritol 4-phosphate cytidylyltransferase [Lipid transport and metabolism]
- ftsB (EQU24_RS13310): cell division protein FtsB [Cell cycle control, cell division, chromosome partitioning]
- EQU24_RS13315: phosphopyruvate hydratase [Nucleotide transport and metabolism]
- EQU24_RS13320: 3-deoxy-8-phosphooctulonate synthase [Cell wall/membrane/envelope biogenesis]
- EQU24_RS13465: hypothetical protein [Inorganic ion transport and metabolism]
- EQU24_RS13510: plasmid stabilization protein [Function unknown]
- EQU24_RS13525: hypothetical protein [Carbohydrate transport and metabolism]
- EQU24_RS13530: gluconokinase [Carbohydrate transport and metabolism]
- EQU24_RS13550: hypothetical protein [Replication, recombination and repair]
- pstA (EQU24_RS13655): phosphate ABC transporter permease PstA [Inorganic ion transport and metabolism]
- EQU24_RS13665: hypothetical protein
- EQU24_RS13705: hypothetical protein
- EQU24_RS13720: metalloregulator ArsR/SmtB family transcription factor [Transcription]
- EQU24_RS13885: (2Fe-2S)-binding protein [Inorganic ion transport and metabolism]
- EQU24_RS13975
- EQU24_RS14035: hypothetical protein
- EQU24_RS14040: hypothetical protein
- ftsE (EQU24_RS14085): cell division ATP-binding protein FtsE [Cell cycle control, cell division, chromosome partitioning]
- EQU24_RS14100: SURF1 family protein [Function unknown]
- EQU24_RS14115: cytochrome c oxidase assembly protein [Post-translational modification, protein turnover, and chaperones]
- EQU24_RS14285: hypothetical protein
- EQU24_RS14320: hypothetical protein
- EQU24_RS14350: LapA family protein
- EQU24_RS14355: integration host factor subunit beta [Transcription]
- EQU24_RS14360: 30S ribosomal protein S1 [Translation, ribosomal structure and biogenesis]
- EQU24_RS14365: (d)CMP kinase [Nucleotide transport and metabolism]
- EQU24_RS14485: hypothetical protein
- EQU24_RS14525: Crp/Fnr family transcriptional regulator [Transcription]
- EQU24_RS14555: CsbD family protein
- EQU24_RS14655: hypothetical protein
- EQU24_RS14730: YeeE/YedE family protein [Function unknown]
- ureA (EQU24_RS14890): urease subunit gamma [Amino acid transport and metabolism]
- EQU24_RS15020: hypothetical protein
- EQU24_RS15085: peptidyl-prolyl cis-trans isomerase [Post-translational modification, protein turnover, and chaperones]
- clpX (EQU24_RS15110): ATP-dependent Clp protease ATP-binding subunit ClpX [Post-translational modification, protein turnover, and chaperones]
- clpP (EQU24_RS15115): ATP-dependent Clp endopeptidase proteolytic subunit ClpP [Post-translational modification, protein turnover, and chaperones]
- EQU24_RS15120: trigger factor [Cell cycle control, cell division, chromosome partitioning]
- EQU24_RS15150: hypothetical protein
- EQU24_RS15175: ATP phosphoribosyltransferase regulatory subunit [Amino acid transport and metabolism]
- pyk (EQU24_RS15285): pyruvate kinase [Carbohydrate transport and metabolism]
- parE (EQU24_RS15320): DNA topoisomerase IV subunit B [Replication, recombination and repair]
- EQU24_RS15570: hypothetical protein
- EQU24_RS15650: DUF4168 domain-containing protein
- EQU24_RS15820: insulinase family protein [Function unknown]
- EQU24_RS15825: insulinase family protein [Function unknown]
- EQU24_RS16125: elongation factor G [Translation, ribosomal structure and biogenesis]
- EQU24_RS16305
- EQU24_RS16380: hypothetical protein
- EQU24_RS16420: hypothetical protein
- EQU24_RS16425: YkgJ family cysteine cluster protein [Function unknown]
- EQU24_RS16430: hypothetical protein
- EQU24_RS16940: DUF1826 domain-containing protein [Function unknown]
- EQU24_RS16945: GTP-binding protein [Function unknown]
- EQU24_RS17005: TlpA family protein disulfide reductase [Post-translational modification, protein turnover, and chaperones]
- nifH (EQU24_RS17065): nitrogenase iron protein [Inorganic ion transport and metabolism]
- nifK (EQU24_RS17075): nitrogenase molybdenum-iron protein subunit beta [Nucleotide transport and metabolism]
- EQU24_RS17210: 2Fe-2S iron-sulfur cluster binding domain-containing protein [Energy production and conversion]
- rsxA (EQU24_RS17265): electron transport complex subunit RsxA [Energy production and conversion]
- EQU24_RS17370: HNH endonuclease [Defense mechanisms]
- EQU24_RS17375: BrnT family toxin [Function unknown]
- EQU24_RS17385: hypothetical protein
- EQU24_RS17450: hypothetical protein
- EQU24_RS17460: sel1 repeat family protein
- EQU24_RS18315: hypothetical protein
- EQU24_RS18390: transposase [Replication, recombination and repair]
- EQU24_RS18425: transposase [Replication, recombination and repair]
- EQU24_RS18480: IS66 family transposase [Replication, recombination and repair]
- EQU24_RS18485: hypothetical protein
- EQU24_RS18500: cytidyltransferase [Cell wall/membrane/envelope biogenesis]
- EQU24_RS18545
- EQU24_RS18550
- EQU24_RS18555
- EQU24_RS18585: hypothetical protein [Replication, recombination and repair]
- EQU24_RS18765: FimV family protein [Cell motility]
- EQU24_RS18770: aspartate-semialdehyde dehydrogenase [Amino acid transport and metabolism]
- leuD (EQU24_RS18775): 3-isopropylmalate dehydratase small subunit [Amino acid transport and metabolism]
- leuC (EQU24_RS18780): 3-isopropylmalate dehydratase large subunit [Coenzyme transport and metabolism]
- EQU24_RS18785: adenylate kinase [Nucleotide transport and metabolism]
- EQU24_RS18810: TraB/GumN family protein [Function unknown]
- cgtA (EQU24_RS19115): Obg family GTPase CgtA [Function unknown]
- EQU24_RS19270: TIGR00645 family protein [Function unknown]
- metH (EQU24_RS19275): methionine synthase [Coenzyme transport and metabolism]
- pmoB (EQU24_RS19305): methane monooxygenase/ammonia monooxygenase subunit B [Energy production and conversion]
- pmoA (EQU24_RS19310): methane monooxygenase/ammonia monooxygenase subunit A [Energy production and conversion]
- EQU24_RS19350: response regulator [Signal transduction mechanisms]
- secF (EQU24_RS19395): protein translocase subunit SecF [Intracellular trafficking, secretion, and vesicular transport]
- secD (EQU24_RS19400): protein translocase subunit SecD [Intracellular trafficking, secretion, and vesicular transport]
- ftsZ (EQU24_RS19680): cell division protein FtsZ [Cell cycle control, cell division, chromosome partitioning]
- EQU24_RS19765
- EQU24_RS19980: hypothetical protein
- EQU24_RS20175: hypothetical protein
- EQU24_RS20305: hypothetical protein
- EQU24_RS20510: hypothetical protein
- EQU24_RS20670: AlpA family phage regulatory protein [Transcription]
- EQU24_RS20685: AAA family ATPase [Replication, recombination and repair]
- EQU24_RS20700: hypothetical protein
- EQU24_RS20740: TIR domain-containing protein
- EQU24_RS20770: hypothetical protein
- EQU24_RS20800: hypothetical protein
- EQU24_RS20860: ribonucleotide reductase [Nucleotide transport and metabolism]
- EQU24_RS20865: DUF2442 domain-containing protein [Function unknown]
- EQU24_RS20895: DUF2335 domain-containing protein
- EQU24_RS20950: ISKra4 family transposase [Replication, recombination and repair]
- EQU24_RS21005: hypothetical protein
- EQU24_RS21430: response regulator transcription factor
- EQU24_RS21505: ABC transporter permease [Secondary metabolites biosynthesis, transport, and catabolism]
- EQU24_RS21555: CoA-disulfide reductase [Inorganic ion transport and metabolism]
- fbaA (EQU24_RS21560): class II fructose-bisphosphate aldolase [Carbohydrate transport and metabolism]
- EQU24_RS21565: transaldolase [Nucleotide transport and metabolism]
- EQU24_RS21570: hypothetical protein
- tkt (EQU24_RS21575): transketolase [Coenzyme transport and metabolism]
- EQU24_RS21815: hypothetical protein
- EQU24_RS21820: hypothetical protein
- EQU24_RS21825: HNH endonuclease [Defense mechanisms]
- EQU24_RS21970: hypothetical protein
- yidC (EQU24_RS22140): membrane protein insertase YidC [Intracellular trafficking, secretion, and vesicular transport]
